Gene set: cGMP-mediated signaling (GO:0019934)
Species: Drosophila melanogaster
Database: FlyEnrichr library GO Biological Process 2018
Set type: genes annotated to a Gene Ontology biological process

Genes (12):
Capa CG10738 CG31183 CG3216 CG34357 CG42637 CngA Gyc32E Gyc76C Gycbeta100B Pka-R1 Pka-R2
